Digoxin
Homo sapiens, Enrichr library MAGMA Drugs and Diseases

Set type: genes mapped to variants associated with a trait
Resource: https://github.com/nybell/drugsets/tree/main/DATA/GENESETS

Genes (34):
ABCB1, ADRB1, ADRB2, AR, ATAD5, ATP1A1, ATP1A2, ATP1A3, ATP1A4, ATP1B1, ATP1B2, ATP1B3, CCN2, CST3, CYP1A2, CYP2C19, CYP2C9, CYP2D6, CYP3A4, FXYD2, GMNN, IDH1, NFE2L2, NOS3, NR3C1,
PAX8, RGS4, RORC, SLCO4C1, STAT3, TAC1, TNF, TSHB, VIP
